decreased intestinal adenoma incidence
Mus musculus, Mouse Genome Informatics, Mammalian Phenotype annotations of single-gene genotypes

less than the expected number of a benign epithelial neoplasm with a glandular organization arising in the small and/or large intestine, occurring in a specific population in a given time period

Identifier: MP:0012434
Parent terms: is a abnormal intestine morphology; is a decreased alimentary system tumor incidence

Genes whose perturbation gives this phenotype (1):
- Apc (APC, WNT signaling pathway regulator): Apc<Min>/Apc<+> PMID:30374053; Apc<Min>/Apc<+> PMID:1541640
